Organism: Homo sapiens
Source: miEAA, miRWalk GO mature

microRNAs (153):
hsa-miR-106b-5p, hsa-miR-29a-3p, hsa-miR-32-5p, hsa-let-7c-5p, hsa-miR-590-3p, hsa-miR-221-3p, hsa-miR-331-3p, hsa-miR-25-3p, hsa-miR-1296-5p, hsa-miR-372-3p, hsa-miR-22-3p, hsa-miR-615-3p, hsa-miR-192-5p, hsa-miR-877-5p, hsa-let-7a-5p, hsa-miR-373-3p, hsa-miR-23b-3p, hsa-miR-148b-3p, hsa-miR-200b-3p, hsa-miR-425-5p, hsa-miR-455-3p, hsa-miR-760, hsa-miR-10a-5p, hsa-miR-125a-5p, hsa-miR-26a-5p,
hsa-miR-423-5p, hsa-miR-15b-5p, hsa-miR-130b-3p, hsa-miR-215-5p, hsa-miR-143-3p, hsa-miR-193b-3p, hsa-miR-27b-3p, hsa-miR-107, hsa-miR-224-5p, hsa-miR-93-5p, hsa-miR-340-5p, hsa-miR-877-3p, hsa-miR-31-5p, hsa-miR-663a, hsa-mir-106a, hsa-miR-302d-3p, hsa-let-7b-5p, hsa-miR-324-5p, hsa-miR-135b-5p, hsa-miR-181a-5p, hsa-miR-769-3p, hsa-miR-26b-5p, hsa-miR-98-5p, hsa-miR-21-5p, hsa-miR-505-5p,
hsa-miR-146a-5p, hsa-miR-144-3p, hsa-miR-361-3p, hsa-miR-20a-5p, hsa-miR-9-5p, hsa-miR-100-5p, hsa-miR-375-3p, hsa-let-7e-5p, hsa-miR-17-3p, hsa-miR-92a-3p, hsa-miR-296-3p, hsa-miR-17-5p, hsa-miR-769-5p, hsa-miR-222-3p, hsa-miR-186-5p, hsa-miR-30a-5p, hsa-miR-124-3p, hsa-miR-335-5p, hsa-miR-16-5p, hsa-miR-1226-3p, hsa-miR-130a-3p, hsa-miR-141-3p, hsa-miR-296-5p, hsa-miR-183-5p, hsa-miR-24-3p,
hsa-miR-101-3p, hsa-miR-10b-5p, hsa-miR-378a-5p, hsa-miR-210-3p, hsa-miR-135a-5p, hsa-miR-29b-3p, hsa-miR-153-3p, hsa-miR-23a-3p, hsa-miR-199b-5p, hsa-miR-200c-3p, hsa-miR-361-5p, hsa-miR-500a-3p, hsa-miR-374b-5p, hsa-miR-133b, hsa-miR-103a-3p, hsa-miR-519d-3p, hsa-miR-181d-5p, hsa-miR-132-3p, hsa-miR-524-5p, hsa-miR-145-5p, hsa-miR-196a-5p, hsa-miR-7-5p, hsa-miR-19b-3p, hsa-miR-18a-5p, hsa-miR-320a-3p,
hsa-miR-324-3p, hsa-miR-133a-3p, hsa-miR-217-5p, hsa-miR-1229-3p, hsa-miR-155-5p, hsa-miR-9-3p, hsa-miR-128-3p, hsa-let-7i-5p, hsa-miR-1914-5p, hsa-miR-494-3p, hsa-miR-519c-3p, hsa-miR-29c-3p, hsa-miR-138-5p, hsa-miR-19a-3p, hsa-miR-766-3p, hsa-miR-194-5p, hsa-let-7d-5p, hsa-miR-218-5p, hsa-miR-205-5p, hsa-miR-125b-5p, hsa-miR-18a-3p, hsa-miR-744-5p, hsa-miR-92b-5p, hsa-miR-149-5p, hsa-miR-214-3p,
hsa-miR-30c-5p, hsa-miR-184, hsa-miR-423-3p, hsa-miR-204-5p, hsa-miR-519a-3p, hsa-miR-424-5p, hsa-miR-181b-5p, hsa-miR-409-3p, hsa-miR-182-5p, hsa-miR-484, hsa-miR-320b, hsa-miR-935, hsa-miR-342-3p, hsa-miR-216a-5p, hsa-miR-34a-5p, hsa-miR-27a-3p, hsa-miR-99a-5p, hsa-miR-122-5p, hsa-miR-106a-5p, hsa-mir-106b, hsa-miR-30a-3p, hsa-miR-1224-5p, hsa-miR-148a-3p, hsa-miR-93-3p, hsa-miR-1-3p,
hsa-miR-20b-5p, hsa-miR-27b-5p, hsa-miR-1180-3p

microRNA set: GO0016477 cell migration
